# Schnitzler syndrome

Organism: Mus musculus
Source: Alliance of Genome Resources disease annotations
Evidence codes: IEA electronic annotation

A hypersensitivity reaction type IV disease that is characterized by chronic urticarial rash and monoclonal IgM gammopathy, has symptom rash, intermittent fever, arthralgia, and lymphadenopathy.

Associated genes (2):
- Il1a (interleukin 1 alpha): implicated via orthology, IEA based on IL1A (Hsa)
- Il1rn (interleukin 1 receptor antagonist): implicated via orthology, IEA based on IL1RN (Hsa)

Identifier: DOID:4371
Parent terms: is a hypersensitivity reaction type IV disease; is a monoclonal gammopathy of uncertain significance
